Organism: Mus musculus (genes given as human orthologs)
Source: Harmonizome dataset MPO Gene-Phenotype Associations
Set type: phenotype
Association: gene-phenotype associations from phenotyping studies of knockout mice
Measurement: association by various assays depending on phenotype

Genes (298):
CD36, NDUFS3, PFKM, PLAU, GJC1, IFT122, MARK2, TNF, RCAN1, ZFPM1, POLG, PNPLA2, PAPPA2, LOX, CYP11B2, COX7A1, KLF3, HRAS, GJA1, NOS3, IGF2, HSD11B2, SSR1, CASQ2, IRX4,
MB, ATP8A1, TCAP, SPEG, GPI, HMGA1, ASXL2, IER3, FLVCR1, MUS81, PLN, SPTBN1, TBX5, SMTN, RRAD, CD2AP, TRIM54, SIRT7, VEGFB, WHRN, MAPK1, ATP2A2, SOD2, BRAF, GYS1,
PTGS2, CNOT3, FXYD1, SIRT2, EPAS1, DOT1L, LMNA, KIFAP3, BMP4, PKD1, PDGFA, ZMPSTE24, LTA, CDH2, AGO2, RAF1, LAMA4, LEP, NDUFS6, MYH6, VIP, SMARCAD1, LRP2, KLF5, ADAMTS6,
HDAC9, SPNS1, ACAN, JUP, EP300, FBN1, FHL2, HMOX1, DES, PTPN11, ANKRD26, BABAM2, XYLB, ADGRF5, CSRP3, PITX2, TBC1D4, TPH1, CD28, AIFM1, TTC7A, LDHA, SFRP1, STEAP3, EPO,
SS18, RNLS, CSNK2A1, NTRK3, ALDH1A2, THBS4, SCNN1B, HBEGF, PDGFRB, GPX7, SLC2A4, LASP1, COL1A1, MYLK3, RBL2, SEMA3A, NFATC1, ASNS, EFNB2, QKI, SCG5, FKBP1B, KCNMB1, HPRT1, ITGAV,
DNAH5, MYL2, LEPR, MKS1, KRAS, DNAH11, CHGA, CACNA1C, FGFR1, SLC4A1, HSPB8, LNPEP, GSTO2, AKAP13, ACTN4, DRD5, VEGFA, KLF15, MYH10, HOPX, RYR2, ADAM17, DLC1, MYC, DNAAF4,
ABL1, VDR, FSTL3, NPR1, NCF1, FOXP3, SLIT3, CAV3, PABPC4, FES, ACE, ADM, F3, TBC1D2B, CACNB3, TP53, TNNI3, EGFR, ADORA2A, SMYD1, ELN, AHR, NF1, KCNN4, SLC8A1,
AP2B1, PDLIM5, TSC2, ANK1, PPARGC1A, HDAC2, TRAF6, GUCY1A1, AMER1, ACE2, MYO6, XIRP1, HEY2, LAMP2, TNNT2, ROBO1, GLA, CAV1, GNAS, LY6E, ESR2, INPP5F, HAND1, NOS1, MYBPC3,
SLC25A4, TRIM55, PTPRB, SPTA1, AKAP12, SLC6A4, DUSP6, SLC22A5, BICRAL, FKBP1A, ABCA1, CXADR, NRG1, FOXJ1, EIF2AK1, AGTR1, PTGER1, TAL1, NEDD4L, PLCE1, CKM, TRIM63, GRK5, CHRD, CORIN,
IDUA, PDGFB, BLOC1S1, MTUS1, MAPK7, GUCY2C, SPTB, RASSF1, MYOZ2, CKMT2, ECE1, TERC, NPPA, ADIPOQ, PPP1R3C, GATA5, NEK6, MED1, CTNNA3, BSCL2, PDCD1, VAV2, MORF4L1, TCF7L1, NTF3,
HOXA1, FABP3, ACVRL1, KLK3, APOE, ACTC1, SMARCA1, PLA2G4A, MSTN, TPM1, TSC1, HDAC5, ITGB3, EAF2, KCNQ1, ACKR3, ENG, TIMP3, HUWE1, NFATC4, CDKN1B, TIMP4, ERBB2, LDB3, INS,
XIRP2, SIRT1, UBE4B, NPRL3, IGF2R, GAA, TMEM100, CYBB, PLAT, PHC1, NOX4, PPARG, MBD4, NDST1, SOS1, NCOR1, MARVELD2, VAV3, TTN, LTBP4, MAPK3, GRB14, CHD2

Set: enlarged heart
Link: http://www.informatics.jax.org/searches/Phat.cgi?id=MP:0000274
